# PMC8931935-JCB 202104022 DataS2.xlsx-Venn Down-Up correlation-Common To Our Bioset And Atrophy But Not In Others

Organism: Homo sapiens
Source: Enrichr library Rummagene signatures
Set type: gene sets mined from supplementary tables of open-access papers
Resource: https://rummagene.com/

Labelled up (167):
BEX1 FJX1 VCL FAM53B GPR75 BEX2 GSE1 RAPGEF1 NRIP1 DNA2 PTOV1 DMD POM121C PTRHD1 HS6ST1 MLF2 IVNS1ABP NCOR2 TMEM109 TBC1D10B ERI3 ERCC4 CTC1 PELP1 TMEM229A
CD82 MEF2D NEDD4L NOS1 MYPN GTF3C4 PDE7A ATG9A PHLDA3 SF3A2 TMUB1 OTUD5 WIZ RAI1 REM2 OTUD1 TBC1D2 BRD4 PLEKHB1 ART4 SLC38A2 FAM89B TEX264 SMTNL2 PARVB
BEST2 TMEM201 TBC1D22B UPF1 PCIF1 SAA1 NFATC1 HIPK2 SMAD4 MINK1 TMTC4 MKNK2 RHBDF2 TMEM150A DUSP16 ATRNL1 BAG6 FCSK RPS6KA2 CYP7B1 SRPK3 FGF10 DBP RPS6KA3 MEI4
ATP13A5 SYPL1 TMIE SLC30A2 DDX54 ACACB RAB10 AFF1 ALDH1B1 KAT2A SPATA2 PLCG1 SLC49A4 LBX1 PKD2L2 TPCN1 DDA1 SYNGR2 CAMK2B C1QL2 GREB1 CRTC1 USP6NL APBA3 IL6R
RNF144B AKIRIN1 ECE1 SLC39A1 SCN4B CRIM1 LIMK2 USP25 ZNF276 RTN2 DYRK1B AIFM3 ASB11 PALS1 NPTX2 SAA2 EID2 ATG2A HNRNPUL1 NPR1 ARVCF SCARF2 FAM20B HSP90AB1 PCDH15
FKRP KIF21A SYNPO MUSK BCL6 HIF1AN CAND2 PNRC1 ECT2L SCGB1A1 LRRC2 TSC22D1 CASP12 UBE2J2 SCML4 ZNF250 PTK7 CNKSR1 SLC7A5 ME3 MAST2 RTN4RL2 JUN PLA2G6 B3GALNT2
KDM4B POPDC3 IRS2 PTPN14 POM121 WDR81 AGAP3 LRCH4 SLC35A4 ENPP4 LAMC2 HSP90AB3P CLPTM1 CCDC30 POM121B MYL7 ASB5

Study: PMC8931935
